Organism: Homo sapiens
Source: ChEA3 tissue library, circulatory
Content: genes co-expressed with the factor in samples of this tissue

Co-expressed genes (300):
MED21, ETV3, ARL14EP, ST7L, TRAPPC13, TENT4B, RIT1, LAMTOR3, ZNF567, TNFAIP8, TATDN3, SRFBP1, CCDC126, DRC9, TMBIM4, MARCHF7, PHAX, C1orf52, EIF4E, TTC32, LRRC49, PLEKHF2, MIOS, FAM204A, UTP23,
MORC3, TRMT5, GPALPP1, WTAP, ZNF28, VAPA, ZNF570, CPNE8, ZBTB43, COMMD2, NCK1, NUDT6, RGS16, HMGB1P21, RRN3P1, SDCCAG8, POLR1F, RUFY2, AFTPH, ETFBKMT, ZFAND1, UBTD2, IFT88, PEX13, COQ10B,
PPP1R2, EFCAB7, DCUN1D1, RBM22P2, RNF13, HUS1, CLPX, SHOC2, STRN3, ETFRF1, ACVR2A, KRR1, CYP20A1, RASGEF1B, LIN7C, SSTR2, MIMS1, B3GALT1, NAPG, CHMP1B, RYBP, ATF2, UFM1, RP11-294J22.5, UNCX,
ZNG1B, SMIM19, MAP3K13, ZNF766, RP11-361A23.2, DCTN6, TYW5, RPP30, RAB18, IFRD1, FAM76B, ZNF557, ZBTB21, CCDC82, AEBP2, CEP44, VIL1, ZNF573, ZNF468, ZNF568, IMPA1, ZBED5, CISD2, CDH17, UBE2N,
MTPAP, ATP6V0D2, AC109638.1, ZFX, TRAPPC2, RPL5P34, PKD2L2, ZNG1A, TATDN1, C6orf62, RIC3, ZNF844, SETD4, NDUFAF4, CDC73, GPBP1, TTC17, MEIOC, ZNF271P, PRXL2C, MIA2, BROX, TMEM209, SPICE1, ZNF624,
THAP5, SUMO4, ANKRD49, ZMYM5, TSLIG1, THAP1, ZBTB10, ZNF644, SLC30A7, CTD-2179L22.1, NSUN6, TOPORS, MED7, ZC3H12C, TXNP3, TOB1, ZNG1E, TTC33, IL5RA, SNX10, C2orf69, ERCC4, SCIN, IGSF6, LEKR1,
FBXO48, ATG12, SP4, SPTY2D1, TRMT10B, HSPE1P1, DUSP19, ZNF563, STXBP3, TRAV6, NDUFC2-KCTD14, ZNF583, MTERF1, SULT1C2, SPP1, HLA-DRB7, CSNK1G3, RP11-686D22.10, LRTM3, C11orf58, FGF18, CD3G, SAMD3, CA14, FBXO3,
ZNF626, ZNHIT1P1, ZNF12, TOR1AIP1, FTLP2, ZNF826P, UFL1, TMEM260, GDAP2, CD300LF, CLDND1, MTHFD2L, HYPK, MANEA, PGBD4, RBM7, ARID5B, EAF1, SLC19A4P, PTGES3L, DENND2C, CENPC, FNIP1, AK6, RNF2,
PPP1R15B, NSRP1, C9orf85, CDC37L1, CRPPA, STAM2, LZIC, PAK1IP1, ZNF674, GTPBP10, HOATZ, HS3ST2, REST, SLC4A10, ZNF234, SFR1, VTI1A, ZNF614, RABL3, APOBEC3D, TULP4, COA6, CEP57L1, SLC25A53, ZNF432,
MTND6P12, WDR43, ATAD1, NUBPL, RPF2, TINCR, MFSD2A, NT5DC3, CEP112, RPS7P3, MTCO2P2, HIGD1B, TMX1, ZFAND6, MOSPD2, SCML1, ZBTB11, HNRNPA1P40, FOXN2, RP11-758G22.1, ACADM, LRRC69, DPYS, CD80, TMTC3,
ZNF7, CEP19, CARMIL1, FMR1, ARB2A, KRTAP3-2, SLC25A32, CCL3L1, PTCD3, DNAL1, C16orf54, TDRD3, RBBP5, SIKE1, KLF10, NBN, MACC1, SLC30A4, FSAF1, MAP3K8, UBL3, KLHL15, MTCYBP4, PRELID3B, FTLP3,
EEF1AKMT2, CCL18, RC3H1, CGRRF1, CTDSPL2, PPM1K, FBXO30, IFNGR1, ZHX1, ZNF765, CGAS, ZNF420, HES5, ZNF268, LRRC34, MRPS36P1, CACNA1A, ZNF654, TMEM68, MGA, ACSL6, ABCB5, UBXN2A, CLVS1, PRR13P7

Transcription factor: MYNN (myoneurin)
